SMAD1
Homo sapiens, miEAA, TransmiR Transcription factors precursor

microRNAs (416):
hsa-let-7a-2 hsa-mir-100 hsa-mir-10395 hsa-mir-10396a hsa-mir-10399 hsa-mir-10400 hsa-mir-10523 hsa-mir-10525 hsa-mir-10526 hsa-mir-10a hsa-mir-11399 hsa-mir-11401 hsa-mir-1180 hsa-mir-1200 hsa-mir-1205 hsa-mir-1207 hsa-mir-1208 hsa-mir-12114 hsa-mir-12127 hsa-mir-12133 hsa-mir-12135 hsa-mir-12136 hsa-mir-1224 hsa-mir-1225 hsa-mir-1228
hsa-mir-1229 hsa-mir-1233-2 hsa-mir-1234 hsa-mir-1237 hsa-mir-1238 hsa-mir-1244-1 hsa-mir-1249 hsa-mir-125b-1 hsa-mir-126 hsa-mir-1260b hsa-mir-1278 hsa-mir-1284 hsa-mir-1302-5 hsa-mir-130a hsa-mir-1322 hsa-mir-135b hsa-mir-138-1 hsa-mir-141 hsa-mir-142 hsa-mir-143 hsa-mir-144 hsa-mir-145 hsa-mir-1469 hsa-mir-146a hsa-mir-147b
hsa-mir-148b hsa-mir-151a hsa-mir-153-1 hsa-mir-1537 hsa-mir-1587 hsa-mir-17 hsa-mir-181c hsa-mir-181d hsa-mir-1825 hsa-mir-185 hsa-mir-187 hsa-mir-188 hsa-mir-18a hsa-mir-192 hsa-mir-193b hsa-mir-194-1 hsa-mir-194-2 hsa-mir-196a-2 hsa-mir-196b hsa-mir-1972-1 hsa-mir-1972-2 hsa-mir-1976 hsa-mir-198 hsa-mir-199a-1 hsa-mir-199b
hsa-mir-19a hsa-mir-19b-1 hsa-mir-200c hsa-mir-2052 hsa-mir-20a hsa-mir-215 hsa-mir-218-2 hsa-mir-223 hsa-mir-2278 hsa-mir-23a hsa-mir-24-2 hsa-mir-26a-1 hsa-mir-27a hsa-mir-28 hsa-mir-2861 hsa-mir-2909 hsa-mir-29b-2 hsa-mir-29c hsa-mir-302a hsa-mir-302b hsa-mir-302c hsa-mir-302d hsa-mir-3116-2 hsa-mir-3120 hsa-mir-3122
hsa-mir-3125 hsa-mir-3128 hsa-mir-3130-2 hsa-mir-3131 hsa-mir-3134 hsa-mir-3135a hsa-mir-3137 hsa-mir-3142 hsa-mir-3150a hsa-mir-3150b hsa-mir-3154 hsa-mir-3155a hsa-mir-3155b hsa-mir-3158-2 hsa-mir-3159 hsa-mir-3160-1 hsa-mir-3164 hsa-mir-3167 hsa-mir-3179-1 hsa-mir-3179-2 hsa-mir-3179-3 hsa-mir-3180-5 hsa-mir-3183 hsa-mir-3191 hsa-mir-3193
hsa-mir-3194 hsa-mir-320b-2 hsa-mir-320e hsa-mir-326 hsa-mir-330 hsa-mir-335 hsa-mir-342 hsa-mir-3529 hsa-mir-361 hsa-mir-3613 hsa-mir-3615 hsa-mir-362 hsa-mir-3646 hsa-mir-3648-2 hsa-mir-365a hsa-mir-3662 hsa-mir-367 hsa-mir-3675 hsa-mir-3678 hsa-mir-3681 hsa-mir-3684 hsa-mir-3686 hsa-mir-3692 hsa-mir-3907 hsa-mir-3925
hsa-mir-3926-1 hsa-mir-3929 hsa-mir-3945 hsa-mir-3960 hsa-mir-3972 hsa-mir-4252 hsa-mir-4256 hsa-mir-4257 hsa-mir-4260 hsa-mir-4263 hsa-mir-4267 hsa-mir-4276 hsa-mir-4280 hsa-mir-4287 hsa-mir-4289 hsa-mir-4316 hsa-mir-4323 hsa-mir-4324 hsa-mir-4420 hsa-mir-4422 hsa-mir-4425 hsa-mir-4434 hsa-mir-4435-1 hsa-mir-4435-2 hsa-mir-4437
hsa-mir-4440 hsa-mir-4451 hsa-mir-4457 hsa-mir-4473 hsa-mir-4474 hsa-mir-4478 hsa-mir-4481 hsa-mir-4484 hsa-mir-4485 hsa-mir-4487 hsa-mir-4489 hsa-mir-4492 hsa-mir-4496 hsa-mir-4504 hsa-mir-4505 hsa-mir-4506 hsa-mir-4512 hsa-mir-4513 hsa-mir-4515 hsa-mir-4518 hsa-mir-4519 hsa-mir-451a hsa-mir-4524a hsa-mir-4525 hsa-mir-4526
hsa-mir-4529 hsa-mir-4530 hsa-mir-4531 hsa-mir-455 hsa-mir-4635 hsa-mir-4638 hsa-mir-4639 hsa-mir-4640 hsa-mir-4644 hsa-mir-4645 hsa-mir-4655 hsa-mir-4659b hsa-mir-4663 hsa-mir-4668 hsa-mir-4672 hsa-mir-4676 hsa-mir-4680 hsa-mir-4687 hsa-mir-4688 hsa-mir-4690 hsa-mir-4695 hsa-mir-4698 hsa-mir-4706 hsa-mir-4712 hsa-mir-4714
hsa-mir-4724 hsa-mir-4728 hsa-mir-4729 hsa-mir-4732 hsa-mir-4736 hsa-mir-4739 hsa-mir-4744 hsa-mir-4748 hsa-mir-4761 hsa-mir-4766 hsa-mir-4771-2 hsa-mir-4772 hsa-mir-4786 hsa-mir-4803 hsa-mir-486-1 hsa-mir-5009 hsa-mir-500a hsa-mir-500b hsa-mir-501 hsa-mir-5010 hsa-mir-5011 hsa-mir-502 hsa-mir-5087 hsa-mir-5088 hsa-mir-5092
hsa-mir-5094 hsa-mir-5187 hsa-mir-5189 hsa-mir-5190 hsa-mir-5193 hsa-mir-5194 hsa-mir-521-1 hsa-mir-522 hsa-mir-532 hsa-mir-548a-2 hsa-mir-548aa-2 hsa-mir-548ac hsa-mir-548at hsa-mir-548ay hsa-mir-548b hsa-mir-548d-2 hsa-mir-548h-2 hsa-mir-548s hsa-mir-548t hsa-mir-548u hsa-mir-548v hsa-mir-548z hsa-mir-550a-1 hsa-mir-551a hsa-mir-557
hsa-mir-5582 hsa-mir-5584 hsa-mir-567 hsa-mir-5684 hsa-mir-5689 hsa-mir-5690 hsa-mir-5695 hsa-mir-5696 hsa-mir-5698 hsa-mir-5702 hsa-mir-5703 hsa-mir-5708 hsa-mir-5787 hsa-mir-584 hsa-mir-585 hsa-mir-595 hsa-mir-606 hsa-mir-607 hsa-mir-6070 hsa-mir-6075 hsa-mir-6077 hsa-mir-6079 hsa-mir-608 hsa-mir-6080 hsa-mir-612
hsa-mir-6125 hsa-mir-6129 hsa-mir-614 hsa-mir-615 hsa-mir-617 hsa-mir-618 hsa-mir-619 hsa-mir-620 hsa-mir-623 hsa-mir-626 hsa-mir-628 hsa-mir-638 hsa-mir-646 hsa-mir-648 hsa-mir-649 hsa-mir-6499 hsa-mir-650 hsa-mir-6504 hsa-mir-6508 hsa-mir-6511b-1 hsa-mir-6511b-2 hsa-mir-6513 hsa-mir-6515 hsa-mir-6516 hsa-mir-660
hsa-mir-661 hsa-mir-663a hsa-mir-664a hsa-mir-671 hsa-mir-6718 hsa-mir-6728 hsa-mir-6730 hsa-mir-6732 hsa-mir-6734 hsa-mir-6740 hsa-mir-6741 hsa-mir-6748 hsa-mir-6754 hsa-mir-6755 hsa-mir-6763 hsa-mir-6766 hsa-mir-6769b hsa-mir-6771 hsa-mir-6772 hsa-mir-6775 hsa-mir-6784 hsa-mir-6785 hsa-mir-6787 hsa-mir-6791 hsa-mir-6793
hsa-mir-6794 hsa-mir-6800 hsa-mir-6811 hsa-mir-6813 hsa-mir-6816 hsa-mir-6817 hsa-mir-6818 hsa-mir-6819 hsa-mir-6822 hsa-mir-6825 hsa-mir-6826 hsa-mir-6827 hsa-mir-6828 hsa-mir-6829 hsa-mir-6832 hsa-mir-6843 hsa-mir-6845 hsa-mir-6847 hsa-mir-6849 hsa-mir-6852 hsa-mir-6853 hsa-mir-6859-1 hsa-mir-6859-3 hsa-mir-6862-1 hsa-mir-6862-2
hsa-mir-6863 hsa-mir-6867 hsa-mir-6872 hsa-mir-6876 hsa-mir-6883 hsa-mir-6884 hsa-mir-6887 hsa-mir-6888 hsa-mir-6893 hsa-mir-7-2 hsa-mir-708 hsa-mir-7109 hsa-mir-7111 hsa-mir-7151 hsa-mir-7160 hsa-mir-7161 hsa-mir-759 hsa-mir-760 hsa-mir-770 hsa-mir-7843 hsa-mir-7844 hsa-mir-7847 hsa-mir-7848 hsa-mir-7849 hsa-mir-7850
hsa-mir-7854 hsa-mir-7855 hsa-mir-7973-2 hsa-mir-7974 hsa-mir-8070 hsa-mir-8074 hsa-mir-8077 hsa-mir-8086 hsa-mir-9-1 hsa-mir-9-2 hsa-mir-9-3 hsa-mir-922 hsa-mir-92a-1 hsa-mir-92b hsa-mir-937 hsa-mir-9900
